striatonigral degeneration
Danio rerio, Alliance of Genome Resources disease annotations

A sporadic neurodegenerative disease with onset in middle-age characterized clinically by Parkinsonian features (e.g., MUSCLE RIGIDITY; HYPOKINESIA; stooped posture) and HYPOTENSION. This condition is considered a clinical variant of MULTIPLE SYSTEM ATROPHY. Pathologic features include a prominent loss of neurons in the zona compacta of the SUBSTANTIA NIGRA and PUTAMEN. (From Adams et al., Principles of Neurology, 6th ed, p1075-6)

Identifier: DOID:4751
Synonyms: striatonigral atrophies; striatonigral atrophy; striatonigral degenerations
Parent terms: is a multiple system atrophy
Evidence codes: IEA electronic annotation

Associated genes (2):
- nup62l (nucleoporin 62 like): implicated via orthology, IEA based on NUP62 (Hsa)
- vac14 (vac14 homolog (S. cerevisiae)): implicated via orthology, IEA based on VAC14 (Hsa), VAC14 (Sce)
